Organism: Homo sapiens
Source: GenCC gene-disease validity submissions

Genes (1):
- DNAH7 (dynein axonemal heavy chain 7): limited (autosomal recessive, Labcorp Genetics (formerly Invitae)) PMID:34476482 PMID:35543642

Disease: ciliary dyskinesia, primary, 50
Identifier: MONDO:0957252
